Organism: Homo sapiens
Source: Enrichr library PFOCR Pathways 2023
Set type: genes read from a pathway figure of a published paper
Resource: https://pfocr.wikipathways.org/

Genes (36):
- AGPAT2 (1-acylglycerol-3-phosphate O-acyltransferase 2)
- ATG5 (autophagy related 5)
- ATG7 (autophagy related 7)
- BMP2 (bone morphogenetic protein 2)
- BMP4 (bone morphogenetic protein 4)
- BMP5 (bone morphogenetic protein 5)
- BSCL2 (BSCL2 lipid droplet biogenesis associated, seipin)
- CEBPB (CCAAT enhancer binding protein beta)
- CTBP1 (C-terminal binding protein 1)
- CTBP2 (C-terminal binding protein 2)
- EBF1 (EBF transcription factor 1)
- EBP (EBP cholestenol delta-isomerase)
- EGR2 (early growth response 2)
- FABP4 (fatty acid binding protein 4)
- FBXW7 (F-box and WD repeat domain containing 7)
- FGF1 (fibroblast growth factor 1)
- FOXC2 (forkhead box C2)
- HIF1A (hypoxia inducible factor 1 subunit alpha)
- KLF3 (KLF transcription factor 3)
- KLF5 (KLF transcription factor 5)
- LEP (leptin)
- LPIN1 (lipin 1)
- LPL (lipoprotein lipase)
- MNAT1 (MNAT1 component of CDK activating kinase)
- MSC (musculin)
- NFATC4 (nuclear factor of activated T cells 4)
- PER2 (period circadian regulator 2)
- PLIN1 (perilipin 1)
- RBP1 (retinol binding protein 1)
- SETDB1 (SET domain bifurcated histone lysine methyltransferase 1)
- SIRT2 (sirtuin 2)
- SMAD3 (SMAD family member 3)
- SOX9 (SRY-box transcription factor 9)
- TCF7 (transcription factor 7)
- TXNIP (thioredoxin interacting protein)
- XBP1 (X-box binding protein 1)

Set: PMC4687939 F6
Study: PMC4687939
